Regulon: WRKY75 binding targets (part 3 of 3)
Species: Arabidopsis thaliana
Database: Plant Cistrome DAP-seq (O'Malley et al. 2016)
Family: WRKY
Product: WRKY DNA-binding protein 75
GEO sample: GSM1925734
Assay: DAP-seq on native, methylated leaf genomic DNA
Peaks: 19311
Target rule: peak summit from 1,000 bp upstream to 200 bp downstream of the gene start

Genes with a peak near their start, continued:
AT5G42420, AT5G42430, AT5G42440, AT5G42640, AT5G42670, AT5G42700, AT5G42785, AT5G42830, AT5G42840, AT5G42880, AT5G42905, AT5G42950, AT5G43040, AT5G43100, AT5G43175, AT5G43211, AT5G43230, AT5G43260, AT5G43401, AT5G43440, AT5G43450, AT5G43460, AT5G43520, AT5G43570, AT5G43755,
AT5G43960, AT5G44040, AT5G44065, AT5G44090, AT5G44170, AT5G44230, AT5G44290, AT5G44375, AT5G44380, AT5G44400, AT5G44470, AT5G44550, AT5G44568, AT5G44575, AT5G44580, AT5G44585, AT5G44590, AT5G44600, AT5G44660, AT5G44720, AT5G44730, AT5G44830, AT5G44840, AT5G44910, AT5G44920,
AT5G44940, AT5G44970, AT5G44990, AT5G45000, AT5G45020, AT5G45060, AT5G45210, AT5G45240, AT5G45310, AT5G45410, AT5G45428, AT5G45430, AT5G45440, AT5G45480, AT5G45490, AT5G45510, AT5G45580, AT5G45660, AT5G45670, AT5G45760, AT5G45780, AT5G45910, AT5G45920, AT5G46010, AT5G46070,
AT5G46130, AT5G46260, AT5G46450, AT5G46510, AT5G46520, AT5G46580, AT5G46650, AT5G46780, AT5G46871, AT5G46910, AT5G46950, AT5G46960, AT5G47150, AT5G47229, AT5G47290, AT5G47300, AT5G47380, AT5G47390, AT5G47400, AT5G47570, AT5G47600, AT5G47635, AT5G47700, AT5G47710, AT5G47730,
AT5G47740, AT5G47860, AT5G47950, AT5G47970, AT5G47980, AT5G48130, AT5G48140, AT5G48175, AT5G48370, AT5G48440, AT5G48500, AT5G48540, AT5G48560, AT5G48605, AT5G48640, AT5G48650, AT5G48657, AT5G48660, AT5G48675, AT5G48730, AT5G48760, AT5G48770, AT5G48775, AT5G48780, AT5G48830,
AT5G49000, AT5G49420, AT5G49525, AT5G49555, AT5G49580, AT5G49680, AT5G49760, AT5G49780, AT5G49920, AT5G49945, AT5G49990, AT5G50000, AT5G50030, AT5G50120, AT5G50130, AT5G50136, AT5G50140, AT5G50220, AT5G50860, AT5G50880, AT5G50890, AT5G50930, AT5G51030, AT5G51055, AT5G51105,
AT5G51160, AT5G51180, AT5G51260, AT5G51270, AT5G51300, AT5G51340, AT5G51380, AT5G51400, AT5G51410, AT5G51420, AT5G51470, AT5G51510, AT5G51520, AT5G51570, AT5G51590, AT5G51620, AT5G51680, AT5G51730, AT5G51800, AT5G51830, AT5G51880, AT5G52140, AT5G52270, AT5G52390, AT5G52530,
AT5G52750, AT5G52800, AT5G52810, AT5G52815, AT5G52820, AT5G52840, AT5G52850, AT5G52930, AT5G52965, AT5G52970, AT5G53030, AT5G53050, AT5G53070, AT5G53080, AT5G53090, AT5G53110, AT5G53260, AT5G53320, AT5G53330, AT5G53486, AT5G53570, AT5G53742, AT5G53905, AT5G53910, AT5G53940,
AT5G53990, AT5G54062, AT5G54170, AT5G54220, AT5G54240, AT5G54350, AT5G54370, AT5G54460, AT5G54480, AT5G54620, AT5G54700, AT5G54720, AT5G54760, AT5G54780, AT5G54820, AT5G54850, AT5G54855, AT5G54860, AT5G55040, AT5G55055, AT5G55056, AT5G55060, AT5G55100, AT5G55131, AT5G55132,
AT5G55150, AT5G55350, AT5G55440, AT5G55460, AT5G55560, AT5G55600, AT5G55610, AT5G55790, AT5G55980, AT5G56020, AT5G56200, AT5G56260, AT5G56350, AT5G56452, AT5G56480, AT5G56560, AT5G56570, AT5G56610, AT5G56730, AT5G56770, AT5G56940, AT5G56960, AT5G57000, AT5G57035, AT5G57040,
AT5G57230, AT5G57400, AT5G57500, AT5G57510, AT5G57535, AT5G57580, AT5G57720, AT5G57747, AT5G57750, AT5G57790, AT5G57820, AT5G57960, AT5G58000, AT5G58090, AT5G58100, AT5G58110, AT5G58330, AT5G58340, AT5G58375, AT5G58595, AT5G58610, AT5G58660, AT5G58720, AT5G58740, AT5G58750,
AT5G58784, AT5G58787, AT5G58800, AT5G58950, AT5G59170, AT5G59190, AT5G59260, AT5G59270, AT5G59330, AT5G59350, AT5G59390, AT5G59410, AT5G59450, AT5G59460, AT5G59470, AT5G59490, AT5G59500, AT5G59540, AT5G59600, AT5G59650, AT5G59662, AT5G59670, AT5G59680, AT5G59700, AT5G59770,
AT5G59790, AT5G59940, AT5G59945, AT5G59990, AT5G60000, AT5G60010, AT5G60250, AT5G60270, AT5G60280, AT5G60310, AT5G60320, AT5G60350, AT5G60390, AT5G60470, AT5G60530, AT5G60570, AT5G60615, AT5G60710, AT5G60720, AT5G60750, AT5G60760, AT5G61260, AT5G61330, AT5G61370, AT5G61470,
AT5G61510, AT5G61540, AT5G61550, AT5G61560, AT5G61660, AT5G61710, AT5G61835, AT5G61865, AT5G61990, AT5G62060, AT5G62150, AT5G62200, AT5G62260, AT5G62420, AT5G62440, AT5G62460, AT5G62550, AT5G62560, AT5G62580, AT5G62610, AT5G62650, AT5G62660, AT5G62710, AT5G62770, AT5G62930,
AT5G63020, AT5G63040, AT5G63080, AT5G63085, AT5G63168, AT5G63180, AT5G63195, AT5G63200, AT5G63340, AT5G63490, AT5G63500, AT5G63680, AT5G63830, AT5G63900, AT5G63930, AT5G64100, AT5G64120, AT5G64180, AT5G64190, AT5G64395, AT5G64400, AT5G64401, AT5G64430, AT5G64490, AT5G64500,
AT5G64540, AT5G64541, AT5G64590, AT5G64710, AT5G64730, AT5G64790, AT5G64830, AT5G64850, AT5G65130, AT5G65166, AT5G65180, AT5G65220, AT5G65440, AT5G65480, AT5G65490, AT5G65495, AT5G65500, AT5G65533, AT5G65535, AT5G65540, AT5G65575, AT5G65580, AT5G65600, AT5G65610, AT5G65620,
AT5G65880, AT5G65920, AT5G65950, AT5G65980, AT5G66070, AT5G66090, AT5G66240, AT5G66270, AT5G66330, AT5G66340, AT5G66390, AT5G66420, AT5G66480, AT5G66490, AT5G66530, AT5G66590, AT5G66600, AT5G66670, AT5G66675, AT5G66790, AT5G66860, AT5G66900, AT5G66910, AT5G66950, AT5G67000,
AT5G67010, AT5G67020, AT5G67040, AT5G67150, AT5G67220, AT5G67340, AT5G67410, AT5G67411, AT5G67455, AT5G67630, AT5MAT, ATAF1, AtATG18a, ATAUX2-11, ATB' GAMMA, ATBET12, ATBFRUCT1, ATCHX8, ATCRT1, ATCS, ATE1, ATECP31, ATERDJ2B, ATG18B, ATG2,
ATG8G, ATGLR1.2, ATGRIP, ATHAL3B, ATHM2, AtIPCS2, ATL15, ATL2, ATL6, ATM1, ATMND1, ATMPK8, ATN1, ATOEP16-4, ATPMEPCRC, ATPQ, ATR1, ATR2, ATS1, ATS2, ATSAC1B, ATSTE14B, ATSYTF, AUG1, AUL1,
AXR4, AZG1, B120, B73, BAK1, BAM7, BAP2, BARD1, BAS, BASS2, BBM, BBX15, BBX30, BBX32, BBX8, BCA6, BEL1, BET9, BETAG4, BFN1, BFT, BG1, BGAL16, BGAL17, BGLU27,
BGLU44, BGLU46, BGLU7, BHLH32, bHLH39, BHLH92, BIA1, BIG, BIK1, BIL4, BIN2, BIO1, BIP2, BIR1, BLH11, BLH3, BME3, BOB1, BON3, BPC3, BPEp, BPM5, BPS1, BPS3, BRG3,
BRIZ1, BRIZ2, BRK1, BSK1, BSK10, BSK11, BSK2, BSK4, BSK5, BSK7, BSL1, BSU1, BTI1, BUB3.1, BXL3, bZIP, BZIP17, bZIP19, bZIP2, BZIP28, BZIP60, bZIP70, BZO2H1, CA2, CAD1,
CAD5, CAD6, CAD9, CAF1a, CAF1b, CAM2, CAM3, CAM9, Cand6, CARA, CARB, CASP4, CAT2, CAT8, CAX4, CAX5, CB5-C, CB5-E, CB5LP, CBL6, CBL7, CBP60G, CBSX4, CBSX6, CCB4,
CCOAMT, CCoAOMT1, CCP3, CCR1, CCR2, CCR4, CCS52A2, CCX4, CDC45, CDC6, CDI, CDKB2;2, CDL1, CDPK19, CDPK6, CEF, CEN2, CER10, CER2, CER7, CERK1, CES101, CFM2, CGL1, CHI,
CHIA, ChiC, CHR1, CHR17, chr31, CHX16, CHX17, CHX20, CHX26, CHX27, CHX6A, CHX9, CHY1, CID10, CID5, CINV1, CINV2, CIPK13, CIPK16, CIPK21, CIPK22, CIPK4, CIPK8, CK1, CKB3,
ckl12, CKL13, ckl4, CKL6, CKX2, CKX4, CLE1, CLE13, CLE14, CLE17, CLE18, CLE41, CLE43, CLE44, CLE6, CLF, CLPP5, CLPP6, CLT1, CLT3, CLV1, CM2, CM3, CML37, CMPG2,
CNBT1, CNGC10, CNGC11, CNGC14, CNGC17, CNGC3, CNGC5, CNGC6, CNGC8, CNI1, CNX5, COBL10, COBL5, COBL7, COG0212, COPT5, COPT6, COS1, COV1, COX10, COX19-2, CP1, CP12-1, CP12-3, CPC,
CPFTSY, CPI1, CPK2, CPK21, CPK22, CPK23, CPK30, CPK31, CPK32, CPK6, CPK7, CPK9, cPT1, CR4, CRCK1, CRCK2, CRCK3, CRF5, CRK10, CRK11, CRK13, CRK14, CRK15, CRK18, CRK19,
CRK2, CRK23, CRK24, CRK25, CRK26, CRK27, CRK28, CRK29, CRK3, CRK31, CRK32, CRK34, CRK36, CRK37, CRK38, CRK41, CRK5, CRK6, CRL2, CRR2, CRR22, CRR4, CRR6, CS26, CSD2,
CSLA14, CSLB01, CSLC5, CSLD5, CSN5A, CSN5B, CSN6B, CT-BMY, CTC1, CTEXP, CTF2B, CUC3, CW9, CWINV2, CXE12, CXE13, CXE20, CYCA2;3, CYCA3;2, CYCB2;2, CYCB2;3, CYCB2;4, CYCD2;1, CYCD3;3, CYCD4;1,
CYCT1;3, CYP59, CYP702A3, CYP704A1, CYP704A2, CYP705A12, CYP705A13, CYP705A19, CYP705A2, CYP705A20, CYP705A21, CYP705A22, CYP705A23, CYP705A25, CYP705A27, CYP705A28, CYP705A33, CYP705A4, CYP705A5, CYP705A6, CYP705A8, CYP705A9, CYP706A1, CYP706A4, CYP708A3,
CYP709B1, CYP71, CYP71A14, CYP71A18, CYP71A20, CYP71A21, CYP71A22, CYP71B14, CYP71B23, CYP71B24, CYP71B26, CYP71B30P, CYP71B34, CYP71B7, CYP71B8, CYP721A1, CYP72A8, CYP76C4, CYP76C6, CYP76C7, CYP78A8, CYP81D2, CYP81D3, CYP81D7, CYP81D8,
CYP81F3, CYP81K1, CYP82C2, CYP82C3, CYP82C4, CYP83A1, CYP83B1, CYP86A2, CYP86A4, CYP94B1, CYP96A13, CYP96A15, CYP96A5, CYSA, CYSB, CYSC1, CYT1, CZF1, D-CDES, D2HGDH, D6PKL1, DA1, DABB1, DAF1, DAN1,
DAR3, DAR6, DAR7, DAW1, DCAF1, DCL1, DCL3, DCP5, DD46, DDB1B, DDI1, DEG2, DEK1, DEL1, DEL3, DES-1-LIKE, DFO, DFR, DG1, DGK2, DGK4, DHAR1, DHAR3, DIC2, DIM1B,
DIN10, DIN11, DIN2, DIN9, DL1, DL1B, DL1C, DL1E, DLAH, DME, DMP1, DMP2, DMP7, DOF4.7, DOT4, DPB, DPL1, DPMS1, DR4, DRB5, DRD1, DREB1A, DREB2C, DRIP1, DRNL,
DRP4A, DRT101, DSS1(V), DTA4, DUF4, DUF6, DUF8, DUO1, DUR, DUR3, DUT1, DWF4, DWF5, EBS1, EC1.4, ECA2, ECHIA, ECT7, EDA11, EDA16, EDA18, EDA21, EDA24, EDA3, EDA36,
EDA39, EDA6, EDA8, EDE1, EDL2, EDL3, EDS5, EER4, EFR, EHD2, EIF3G1, EIF3G2, EIF4B1, EIF4B2, eIFiso4G1, ELC-Like, ELF4, ELF4-L1, ELF4-L4, ELF5A-3, ELO1, EM1, emb1027, EMB1290, emb1381,
EMB1444, emb1513, EMB1687, emb1703, EMB1789, emb1967, EMB2024, emb2170, emb2204, EMB2296, EMB2421, EMB2453, EMB2654, emb2726, emb2738, emb2739, EMB2744, emb2746, EMB2757, EMB2766, EMB2768, EMB2769, EMB2770, EMB2788, EMB3123,
EMB3127, EMB3129, EMB3137, EMB3144, EMB3147, EML1, EML3, ENDO5, ENGase85A, ENGase85B, ENO1, ENODL22, ENODL5, ENODL6, ENODL9, ENP, ENT1, EP1, EP3, EPC1, EPF1, ERCC1, ERD5, ERF14, ERF2,
ERF53, ERF9, ERO1, ERO2, ERS, ESP, ET2, ETFQO, ETG1, EX2, EXL6, EXL7, EXLA3, EXO70B1, EXO70B2, EXO70C2, EXO70D1, EXO70E2, EXO70F1, EXO70H1, EXO70H2, EXO70H4, EXO70H7, EXPA23, EXPB1,
FAB1D, FAH1, FAMT, FAS4, FaTA, FBH1, FBS3, FBW2, FCLY, FD3, FdC1, FDM1, FDM3, Fes1A, FEY, FEZ, FH19, FH4, Fh5, FH8, FHY3, FKD1, FKF1, FLA14, FLK,
FLOT1, FLS2, FLS4, FLU, FMN/FHY, FMO GS-OX1, FMO GS-OX5, FOLK, FQR1, FRA8, FRD3, FRK1, FRL1, FRO3, FRS2, FRS4, FRU, FSD3, FTSH1, FUR1, FUS3, FUT10, FUT12, FUT4, FUT6,
FYD, G-TMT, G18F, G3Pp3, G6PD4, G6PD5, GA2OX2, GA2OX4, GAD4, GAE3, GalAK, GALS3, GAMMA CAL1, GAMMA-H2AX, GAMT2, GAPA, GAPA-2, GASA1, GAT1_2.1, GATA13, GATA14, GATA16, GATA27, GATA3, GATA4,
GATA6, GATL2, GAUT12, GAUT6, GAUT7, GB1, GBF1, GCL2, GCP4, GCS1, GDI, GDPD5, GEA6, GER1, GER2, GFAT, GGH2, GGPS4, GGT1, GH3.17, GH3.3, GH3.9, GH9B1, GH9B10, GH9B16,
GH9B17, GH9B6, GK-1, GL22, GL3, GLB1, GLB3, GLIP4, GLIP5, GLN1;5, GLOX1, GLP10, GLP5, GLP6, GLR1.1, GLR1.3, GLR2.1, GLR2.3, GLR2.5, GLR2.9, GLR3.3, GLTP2, GLU2, GLY3, GMD1,
GNA1, GNL1, GONST4, GOS11, GOS12, GOX2, GP ALPHA 1, GPAT1, GPAT3, GPAT9, GPCR, GPX3, GPX4, GR-RBP6, GRF5, GRF6, GRF7, GRL, GRP-3, GRP14, GRP19, GRP2, GRP2B, GRP3S, GRX480,
GRXC1, GS2, GSA1, GSA2, GSL09, GSO1, GSTF6, GSTF7, GSTL1, GSTT2, GSTT3, GSTU10, GSTU28, GSTU3, GSTU5, GSTU8, GSTU9, GSTZ1, GT18, GTF2H2, GTG1, GTR1, GTR2, GulLO4, GUT1,
GUT2, HA4, HA7, HAC2, HAC4, HAC5, HAE, HAG2, HAL3A, HAM2, HAOX1, HAOX2, HAP13, HAP6, HAP8, HAT14, HAT3, HAT9, HB-2, HB-7, HB1, HB17, HB18, HB24, HB26,
HB32, HB4, HB5, HBP1, HBP5, HBT, HCEF1, HCF107, HCF153, HCF208, HCHIB, HDA05, HDA3, HDG1, HDG7, HDK, HEMA2, hemb2, HEME1, hemf2, HEMG2, HEXO1, HIK, HINT4, HIPL2,
HIPP22, HIR2, HIT1, HKT1, HLECRK, HLL, HMA5, HMGB3, HMGB4, HMT-1, HO4, HOG1, HOL2, HOS3-1, HPA1, HPT1, HR3, HR4, HRB1, HRS1, HSF A4A, HSI2, HSL1, HSP17.6A, HSP23.6-MITO,
HTB9, HVA22B, HVA22C, HVA22F, HVA22G, HVA22J, HXK2, HXK3, HYD1, HYP1, I-2, IAA14, IAA18, IAA2, IAA20, IAA30, IAGLU, IAR4, IBM1, IBR10, IBS1, ICK3, IDA, IDD1, IDD12,
IDD2, IDL1, IDL3, IGMT1, IGMT2, IGMT3, IIL1, IKU2, ILA, ILL2, ILL3, ILR2, IMPA-5, IMPA-7, IMS1, INT3, INT4, INV-E, IOS1, IP5PII, iPGAM1, iPGAM2, IPK1, IPK2a, IPMI1,
IPP2, IPT7, IPT9, IQD18, iqd2, iqd21, IQD23, IQD24, IQD31, IRE1A, IREG3, IRT1, IRX1, IRX14, IRX14-L, IRX15-L, ISI1, ISPD, ISU1, IWS1, J20, J3, JAZ1, JAZ12, KAC1,
KAI2, KAS III, KAT3, KCS12, KCS15, KCS17, KCS20, KCS21, KCS4, KCS7, KEA4, Kin3, KING1, KIPK, KNAT3, KOB1, KOR2, KPL, KT1, KTI1, KU70, KU80, KUP10, KUP7, KUP9,
La1, LAC10, LAC13, LAC14, LAC17, LACS3, LACS4, LACS7, LAG13, LAP6, LARP6a, LBD1, LBD14, LBD19, LBD20, LBD22, LBD26, LBD35, LBD5, LCAT3, LCD, LCR12, LCR21, LCR22, LCR24,
LCR25, LCR26, LCR29, LCR36, LCR37, LCR38, LCR39, LCR43, LCR48, LCR59, LCR6, LCR60, LCR61, LCR63, LCR64, LCR66, LCR76, LCR82, LCR9, LCV1, LCV2, LCV3, LD, LDOX, LEA,
LEA14, LEA3, LECRKA4.1, LECRKA4.2, LECRKA4.3, LEJ1, LETM2, LHCA2, LHCB3, LHCB6, LHT2, LHT7, LigB, LIL3:1, LIP1, LOB, LOG1, LOG2, LOG3, LOG4, LOG5, LOH1, LOL2, LOV1, LOX1,
LOX3, LOX4, LOX6, LPA1, LPAT4, LPAT5, LPPepsilon1, LPPepsilon2, LpxD1, LQY1, LRB1, LRX1, LSF1, LSH4, LSH8, LSM1B, LSM3A, LSM6B, LSU3, LTP12, LUH, LUL3, LUL4, LURP1, LUT1,
LUT2, LYK4, LYK5, LYM1, LYM2, LYM3, MAF5, MAML-4, maMYB, MAP1B, MAP2A, MAP65-2, MAPKKK13, MAPKKK14, MAPKKK5, MC2, MC7, MC8, MCA2, MCM2, MEA, MEB2, MED10A, MED6, MEE13,
MEE14, MEE16, MEE32, MEE38, MEE39, MEE4, MEE44, MEE47, MEF14, MEF3, MEI1, MEK1, MEKK3, MEO, MES13, MES14, MES15, MES6, MET1, MGH3, MGP, MGT1, MGT5, MGT9, MIF3,
MIM, MIOX2, MIPS1, MIPS3, MIR156e, MIR157c, MIR158a, MIR158b, MIR166b, MIR166e, MIR167a, MIR168a, MIR168b, MIR169e, MIR169h, MIR173, MIR319a, MIR390a, MIR395c, MIR395f, MIR398a, MIR399a, MIR407, MIR773a, MIR776,
MIR777, MIR778, MIR779, MIR780, MIR829, MIR834, MIR845a, MIR860, MIR864, MIR870, MIZ1, MKK2, MKK4, MKS1, ML2, MLH1, MLO10, MLO12, MLO14, MLO15, MLO2, MLO6, MLO7, MLP328, MLP34,
MMD1, mMDH1, MMZ2, MNS3, MO1, MORF4, MOS11, MOT1, MPI7, MPK11, MPK15, MPK17, MPK2, MPK20, MPK3, MPK4, MPK5, MPK6, MPK9, MRPL11, MS2, MSD1, MSL4, MSL6, MSR2,
MSRA5, MSRB2, MSRB9, MSS1, mtACP2, MTHFR1, mtHsc70-1, MTK, MTM2, MTN1, MTO2, MTP11, MTPA1, MUB2, MUB4, MUM2, MUR1, MUR4, MVD1, MYA1, MYA2, MYB1, MYB10, MYB101, MYB102,
MYB106, MYB107, MYB108, MYB119, MYB12, MYB120, MYB16, MYB19, MYB2, MYB23, MYB25, MYB26, MYB31, MYB3R-3, MYB4, MYB41, MYB4R1, MYB50, MYB58, MYB61, MYB64, MYB76, MYB80, MYB84, MYB9,
MYB96, MYB98, MYC3, MYC4, NAC001, NAC004, NAC005, NAC015, NAC016, NAC017, NAC020, NAC032, NAC038, NAC044, NAC052, NAC062, NAC070, NAC082, NAC094, NAC095, NAC101, NAC102, NACA5, NAD-ME1, NAD-ME2,
NADP-ME4, NAI2, NAK, NANA, NAPRT2, NARA5, NAS2, NAXT1, NBR1, NCBP, NCLPP7, NCS1, NDB2, NDB4, NDF5, NdhM, NdhS, NDL2, NDPK2, NDT1, NEK4, NEK5, Nek7, NET4A, NF-YB12,
NF-YB2, NF-YB5, NF-YC1, NF-YC12, NF-YC3, NF-YC7, NF-YC8, NFC5, NFU1, NFU2, NGA1, NGA2, NHD2, NHL3, NHL8, NHO1, NHX5, NiaP, NIMIN-2, NIMIN-3, NIP2;1, NIP3;1, NIP4;2, NIP5;1, NIP6;1,
NIT3, NLA, nMAT1, NodGS, NOV, NOXY2, NP1, nPAP, NPC1, NPC3, NPL41, NPR1, NPR3, NPR4, NPX1, NPY5, NRAMP5, NRP1, NRPB10, NRPB12, NRPB5, NRPB8A, NRPD2B, NRPD4, NRPD7,
NRPE5, NRT1.1, NS1, NSL1, NSP2, NTM1, NTMC2T2.1, NTMC2T4, NTMC2T6.1, NTRC, NTT1, NUC-L1, NUC-L2, NUDT10, NUDT12, NUDT20, NUDT22, NUDT4, NUDT5, NUDT6, NUDT9, NUDX1, NUDX25, NUDX27, NVL,
NYE1, OASA1, OASA2, OASC, OBE1, OBE2, OCT2, OCT3, OCT6, OFP16, OFP17, OFP4, OFP8, OGG1, OLI2, OPCL1, OPT1, OPT6, ORC2, ORP1A, ORP3C, ORP4A, OSB3, OTC, OTP80,
OTP86, OTP87, OVA5, OWL1, OXA1, P1R1, p24delta5, P4H2, P4H5, P5CS2, PA200, PAB2, PAE1, PAH1, PAKRP1, PAL1, PAM1, PAM68, PANK1, PANK2, PAO3, PAP1, PAP10, PAP14, PAP6,
PAP9, PAPP2C, PAPS2, PAPS3, PARG2, PARP2, PAT1, PBCP, PBD1, PBL1, PBS2, PC-MYB1, PCAP1, PCB2, PCN, PCS2, PDAT, PDE149, PDE312, PDE334, PDE337, PDF2.1, PDF2.5, PDIL1-2, PDIL1-3,
PDIL1-4, PDIL1-5, PDIL1-6, PDIL2-2, PDK, PDLP2, PDLP4, PDS3, PDV1, PDX2, PE11, pEARLI4, PEL1, PEN2, PEN3, PEP7, PEPKR1, PEPR1, PER4, PER64, PERK10, PERK8, PERK9, PES2, PETC,
PEX11A, PEX11D, PEX19-1, PFA-DSP3, PFI, PFK3, PG1, PGDH, PGGT-I, PGIP1, PGL34, PGLP2, PGM, PGR3, PGR5-LIKE A, PGSIP1, PGSIP3, PGSIP4, PGSIP7, PH1, PHB3, PHB4, PHB7, PHE1, PHF1,
PHO2, Phox1, PHS1, PHT1;1, PHT1;2, PHT1;3, PHT1;4, PHT1;9, PHT4;3, PHT4;6, PI-4KBETA1, PI4K GAMMA 1, PI4K GAMMA 4, PIF3, PIL1, PIL6, PIP5K3, PIP5K6, PIP5K9, PIRL1, PIRL2, PIRL6, PK1, PK1B, PK3,
PLA-I{beta]2, PLA2-ALPHA, PLAT1, PLC1, PLC9, PLDBETA1, PLDGAMMA1, PLDGAMMA3, PLL1, PLL2, PLL3, PLL4, PLL5, PLP5, PME1, PME44, PMEI5, PMH2, PMI15, PMP22, PMT6, PNP-A, PnsB4, PnsL2, PnsL4,
Pnsl5, POD1, POLA2, Pol{lambda}, PP2-A15, PP2-A3, PP2-A5, PP2-A7, PP2-A8, PP2-B1, PP2-B13, PP2-B14, PP2-B2, PP2-B5, PP2-B6, PP2A-2, PP2C5, PP2CG1, PP5.2, PPa4, PPa5, PPC1, PPC2, PPC3, PPC4,
PPD5, PPI1, PPI2, pPLAIIIbeta, PPX2, PR1, PR4, PRA1.A3, PRA1.G2, PRD3, PRK1, PRL, PRMT4A, PROPEP2, PROPEP3, PROPEP4, PROT2, ProT3, PRP1, PRP4, PRP40A, PRPL28, PRR7, PRS2, PRS3,
PRX52, PRXCB, PSAD-1, PSAD-2, PSAK, PSBP-1, PSBQ-2, PSBW, PSD1, PSD2, PSF1, PSF2, PSK1, PSK3, PSK5, PSK6, PSKR1, PSRP2, PSRP3/1, PSY1, PSY1R, PTAC12, PTAC13, PTAC15, PTAC18,
PTAC3, PTEN1, PTI1-4, PTR4, PUB12, PUB13, PUB14, PUB17, PUB18, PUB22, PUB23, PUB25, PUB29, PUB43, PUB54, PUM13, PUM14, PUM20, PUM23, PUM3, PUM6, PUMP1, PUP14, PUP18, PUP19,
PUP7, PUP8, PUX2, PVA12, PWP2, PYD2, PYK10, PYL3, PYL7, PYRB, QC, QRT3, QSOX1, QWRF6, QWRF7, QWRF9, RA-5, RAB7A, RAB8C, RABA1b, RABA1e, RABA5a, RABA5d, RABA6a, RABA6b,
RABG3c, RABH1c, RABH1d, RABH1e, RAC6, RAD51, RAD9, RAE1, RALFL18, RALFL21, RALFL22, RALFL27, RALFL30, RALFL31, RANBP1, RAP2.10, RAP2.7, RAP2.9, RAPTOR2, RARE1, RAV2, RAX2, RbcX1, RBK2, RBL1,
RBL6, RBOHA, RBOHD, RCD1, RCI3, RD28, RDH2, RDUF1, RDUF2, RECA1, RECA2, RecQl3, REM1, REM22, RER1, RFC3, RFL1, RFO1, RGF1, RGF2, RGF7, RGLG2, RGLG4, RGTB2, RGXT2,
RHA1, RHB1A, RHD3, RHF1A, RHL2, RHM1, RHS12, RHS19, RIC7, RIN13, RIN3, RIN4, RING, RING1B, RK1, RK2, RK3, RKD3, RKD4, RKF1, RKF3, RKP, RL1, RLK, RLK1,
RLP13, RLP14, RLP15, RLP16, RLP2, RLP20, RLP21, RLP22, RLP24, RLP28, RLP3, RLP30, RLP31, RLP32, RLP33, RLP36, RLP38, RLP4, RLP43, RLP44, RLP46, RLP48, RLP5, RLP50, RLP51,
RLP52, RLP53, RLP7, RLP9, RNR1, RNS2, ROC4, ROL5, ROP9, ROPGEF1, ROPGEF11, ROPGEF4, ROPGEF5, ROPGEF6, RPA70D, RPB5E, RPF2, RPK1, RPL10B, RPL12-C, RPL16A, RPL24A, RPL3B, RPL4, RPM1,
RPS14, RPS15, rps15ab, RPS2, RPS4, RPT2a, RPT2b, RPT6A, RR10, RRA3, RRP41L, RRS1, RS31, RS40, RSH1, RSH4, RSW3, RTFL11, RTFL22, RTFL4, RTL1, RTL2, RUB1, RUS3, RVE8,
RWA2, S1P, S6K2, SAC3B, SAC8, SAE1A, SAE2, SAG101, SAG20, SAG21, SAG24, SAP10, SAPX, SAR1, SAR3, SARA1A, SAUL1, SAUR21, SAUR29, SBH2, SBT3.5, SC3, SCAR4, SCE1, SCL1,
SCL13, SCL14, SCN1, SCPL12, SCPL15, scpl16, scpl18, SCPL19, scpl23, scpl26, SCPL27, scpl29, scpl33, scpl46, SCPL49, SCR, SCRL12, SCRL21, SCRL25, SCRL9, SD1-29, SD2-5, SDG21, SDG29, SDH1-2,
SDH2-3, SDH6, SDH7, SDHAF2, SDN2, SDR3, SDR5, SE, SEC, SEC14, SEC15B, SEC1B, SEC5B, SEF, SEH, SEN2, SEP1, SERAT2;1, SERK4, SERK5, SERPIN1, SETH2, SGR9, SGT1A, SHB1,
SHH1, SHI, SHM6, SHOT1, SIB2, SIEL, SIG2, SIGA, SIP1A, SIS, SIZ1, SK 11, SK13, SK16, SK18, SK32, SKdZeta, SKIP1, SKIP16, SKIP2, sks11, sks15, sks3, sks4, SKS6,
sks8, sks9, SLAH2, SLAH4, SLK1, SLK3, SLP1, SLY2, smB, SMC6A, SmD3, SMG7, SMP1, SMT2, SMZ, SNAP33, SNL6, SNM1, SNOR37-2, SNRK2.5, SNRK2.9, SNX2b, SOBIR1, SOFL1, SOG1,
SOL1, SOS4, SOS5, SOT12, SP1L3, SP1L4, SPD1, SPDS3, SPHK1, SPHK2, SPI, SPK1, SPL, SPL1, SPL12, SPP1, SPP2, SPPA, SPPL4, SPPL5, SPS1F, SPT42, SPX4, SQD1, SQE6,
SR1, SR34, SRF2, SRF5, SRFR1, SRP3, SRS, SRS2, SRS5, SS2, SS3, SSL3, STN7, STO, STOP1, STP4, STP7, STR16, STT3A, STT3B, SUC8, SULTR1;1, SULTR1;2, SULTR3;1, SULTR3;2,
SULTR3;4, SULTR3;5, SUMO1, SUMO3, SUO, SUR1, SUT2, SUVH4, SUVR1, SUVR2, SVL2, SWEET2, SWI3A, SWI3C, SWP, SYN1, SYN4, SYP111, SYP112, SYP121, SYP125, SYP131, SYP23, SYP32, SYP42,
SYP73, SYTD, SZF1, TAF11, TAF14, TAF4B, TAF8, TAG1, TAP46, TAPX, TAS1C, TAS2, TAS3, TAT3, TAT7, TBL10, TBL11, TBL15, TBL2, TBL21, TBL27, TBL30, TBL32, TBL42, TBL45,
TBP1, TCP11, TCP20, TCP8, TDR1, TEJ, TES, TET12, TET13, TET4, TFL1, TGA3, TGA4, TGA6, TGG1, TH8, TH9, THH1, THO7, THX, TI1, TI2, TIF3H1, TIM17-1, TIM9,
TIP1, TIP1;3, TLP10, TLP9, TMKL1, TMM, TNO1, TOC1, TOC34, TOM22-I, TOM22-V, TOP1BETA, TOP3A, TOPP2, TOPP3, TOPP8, TPC1, TPI, TPL, TPP, TPP2, TPPC, TPR1, TPR10, TPR13,
TPR15, TPR16, TPR2, TPR3, TPS10, TPS13, TRFL10, TRM10, TRM18, TRM3, TRM34, TRM5, TRN1, TRP1, TRX z, TRX-M4, TRX2, TRX5, TRY, TSBtype2, TSD2, TT10, TT12, TT2, TT8,
TTA1, TTA2, TTL3, TTL4, TTN1, TTR1, TUA4, TUB1, TUB2, TUB5, TWD1, TY1, U12, U2.2, U2.5, UBA 2, UBC1, UBC20, UBC25, UBC33, UBC9, UBP11, UBP1B, UBP21, UBP24,
UBP4, UCC2, UCC3, UCP3, UF3GT, UGE5, UGT71C5, UGT71D1, UGT72B3, UGT72E1, UGT73B2, UGT73B4, UGT73B5, UGT73D1, UGT75B1, UGT76B1, UGT76C1, UGT76C2, UGT78D2, UGT84A1, UGT84A2, UGT84A4, UGT84B1, UGT85A1, UGT85A2,
UGT87A2, UKL2, ULI3, ULP1A, ULP1B, UMAMIT10, UMAMIT37, UMAMIT45, UNE2, UPL1, UPS1, UPS3, UPS5, URE, UREG, USP, USPL1, UTR3, UTr7, UVH3, UVI4, UVR8, UXS3, UXS4, UXS5,
UXS6, VAD1, VAMP711, VAMP723, VAMP725, VAP27-1, VCL1, VFB2, VGDH1, VIK, VLN4, VMA10, VPS25, VPS26A, VPS28-1, VPS35C, VPS37-1, VPS45, VPS46.2, VRN1, VRN5, VSP1, VSR4, VSR5, VSR6,
VTC2, VTC5, VTE1, WAG1, WAK2, WAKL1, WAKL10, WAKL2, WAKL4, WAKL5, WAKL6, WAVE5, WAVH2, WDR5b, WHY1, WLIM2a, WNK2, WNK5, WNK7, WNK8, WOL, WOX14, WOX4, WR3, WRI4,
WRKY11, WRKY12, WRKY14, WRKY15, WRKY17, WRKY19, WRKY22, WRKY25, WRKY26, WRKY27, WRKY29, WRKY30, WRKY31, WRKY33, WRKY35, WRKY40, WRKY41, WRKY42, WRKY45, WRKY47, WRKY50, WRKY53, WRKY55, WRKY6, WRKY7,
WRKY72, WRKY8, WRKY9, WRNEXO, WRR4, WTF1, XBAT32, XBAT33, XBAT34, XDH1, XEG113, XGD1, XLG2, XPO1B, XRCC4, XRI1, XSP1, XT2, XTH12, XTH18, XTH2, XTH20, Y14, YDA, YLS2,
YLS7, YLS8, YLS9, YSL2, YSL3, YSL4, YSL5, YSL7, YSL8, YUC11, YUC8, YUC9, ZAC, ZAR1, ZAT11, ZAT7, ZEU1, ZF1, ZF14, ZF2, ZFHD1, ZFP5, ZFP8, ZIGA4, ZIP11,
ZIP2, ZIP3, ZIP5, ZIP8, ZIP9, ZPR1, ZPR4, ZWI
